# gamma-glutamylcyclotransferase activity

Organism: Homo sapiens
Source: Gene Ontology annotations
Aspect: molecular function
Evidence codes: IBA biological aspect of ancestor; IDA direct assay; IEA electronic annotation

Catalysis of the reaction: (5-L-glutamyl)-L-amino acid = 5-oxoproline + L-amino acid.

Genes annotated directly (1):
- GGCT (gamma-glutamylcyclotransferase): enables, IDA PMID:18515354; IEA; IBA

Identifier: GO:0003839
Synonyms: (5-L-glutamyl)-L-amino-acid 5-glutamyltransferase (cyclizing); gamma-glutamyl-amino acid cyclotransferase activity; gamma-L-glutamylcyclotransferase activity; L-glutamic cyclase activity
Parent terms: is a amidine-lyase activity
